# vagina

Organism: Homo sapiens
Source: Harmonizome dataset GeneRIF Biological Term Annotations
Set type: biological term
Association: gene-biological term associations from literature-supported statements describing functions of genes
Measurement: association by literature curation

A canal in a female mammal that leads from the uterus to the external orifice of the genital canal. (BRENDA Tissue and Enzyme Source Ontology, BTO_0000243)

Genes (17):
CDKN2A, CFTR, DEFB4A, ELANE, ESR1, ESRRA, ESRRG, EZR, GALT, HOXA10, LOXL1, MBL2, NOS2, PDE5A, PI3, SERPINA1, VIP
